Fanconi anemia complementation group B
Homo sapiens, Rat Genome Database disease ontology annotations

A Fanconi anemia that has material basis in mutation in the FANCB gene on chromosome Xp22.

Identifier: DOID:0111098
Synonyms: FA2; FACB; FANCB; Fanconi pancytopenia type 2
Parent terms: is a X-linked recessive disease; is a Fanconi anemia
Evidence codes: EXP inferred from experiment; IAGP association of genotype and phenotype

Genes annotated directly (1):
- FANCB (FA complementation group B): EXP from CTD; IAGP from ClinVar; IAGP from OMIM; 8 more
